Organism: Homo sapiens
Source: miEAA, GO Annotations indirect mature

microRNAs (626):
hsa-let-7a-2-3p, hsa-let-7a-5p, hsa-let-7b-5p, hsa-let-7c-3p, hsa-let-7d-5p, hsa-let-7e-5p, hsa-let-7g-3p, hsa-miR-1-3p, hsa-miR-100-5p, hsa-miR-101-3p, hsa-miR-106a-5p, hsa-miR-106b-5p, hsa-miR-107, hsa-miR-10a-5p, hsa-miR-10b-5p, hsa-miR-1178-3p, hsa-miR-1197, hsa-miR-1202, hsa-miR-1207-3p, hsa-miR-122-3p, hsa-miR-122-5p, hsa-miR-1224-5p, hsa-miR-1226-3p, hsa-miR-1227-3p, hsa-miR-1228-3p,
hsa-miR-1229-3p, hsa-miR-1229-5p, hsa-miR-1234-3p, hsa-miR-1238-3p, hsa-miR-124-3p, hsa-miR-124-5p, hsa-miR-1246, hsa-miR-1252-5p, hsa-miR-1253, hsa-miR-1256, hsa-miR-1258, hsa-miR-125a-3p, hsa-miR-125a-5p, hsa-miR-125b-2-3p, hsa-miR-125b-5p, hsa-miR-126-5p, hsa-miR-1260b, hsa-miR-1265, hsa-miR-1267, hsa-miR-1270, hsa-miR-1276, hsa-miR-1278, hsa-miR-128-3p, hsa-miR-1281, hsa-miR-1284,
hsa-miR-1289, hsa-miR-129-5p, hsa-miR-1291, hsa-miR-1293, hsa-miR-1297, hsa-miR-1304-3p, hsa-miR-1304-5p, hsa-miR-1306-5p, hsa-miR-130a-3p, hsa-miR-130b-5p, hsa-miR-132-3p, hsa-miR-1322, hsa-miR-1323, hsa-miR-1343-3p, hsa-miR-135b-3p, hsa-miR-136-5p, hsa-miR-139-3p, hsa-miR-140-3p, hsa-miR-143-3p, hsa-miR-143-5p, hsa-miR-144-3p, hsa-miR-144-5p, hsa-miR-146b-3p, hsa-miR-148b-3p, hsa-miR-150-5p,
hsa-miR-155-5p, hsa-miR-15a-5p, hsa-miR-15b-3p, hsa-miR-15b-5p, hsa-miR-16-1-3p, hsa-miR-16-5p, hsa-miR-17-5p, hsa-miR-181a-5p, hsa-miR-181b-5p, hsa-miR-181c-5p, hsa-miR-181d-5p, hsa-miR-1827, hsa-miR-183-5p, hsa-miR-185-5p, hsa-miR-186-3p, hsa-miR-187-3p, hsa-miR-18a-3p, hsa-miR-18a-5p, hsa-miR-18b-5p, hsa-miR-1908-5p, hsa-miR-190a-3p, hsa-miR-1913, hsa-miR-1914-5p, hsa-miR-1915-3p, hsa-miR-192-5p,
hsa-miR-193a-3p, hsa-miR-193b-3p, hsa-miR-193b-5p, hsa-miR-194-5p, hsa-miR-195-5p, hsa-miR-196a-5p, hsa-miR-197-3p, hsa-miR-197-5p, hsa-miR-1976, hsa-miR-19a-3p, hsa-miR-19b-3p, hsa-miR-203a-3p, hsa-miR-2052, hsa-miR-2054, hsa-miR-20a-3p, hsa-miR-20a-5p, hsa-miR-20b-3p, hsa-miR-20b-5p, hsa-miR-21-5p, hsa-miR-210-3p, hsa-miR-2114-5p, hsa-miR-2116-3p, hsa-miR-212-3p, hsa-miR-215-5p, hsa-miR-216a-3p,
hsa-miR-218-2-3p, hsa-miR-219a-5p, hsa-miR-219b-3p, hsa-miR-222-3p, hsa-miR-223-3p, hsa-miR-224-3p, hsa-miR-2392, hsa-miR-23a-5p, hsa-miR-23b-3p, hsa-miR-23b-5p, hsa-miR-24-3p, hsa-miR-2467-5p, hsa-miR-25-3p, hsa-miR-26a-5p, hsa-miR-26b-5p, hsa-miR-27a-3p, hsa-miR-27b-3p, hsa-miR-296-3p, hsa-miR-297, hsa-miR-298, hsa-miR-29b-1-5p, hsa-miR-29b-2-5p, hsa-miR-302a-3p, hsa-miR-302b-3p, hsa-miR-302b-5p,
hsa-miR-302c-3p, hsa-miR-302d-3p, hsa-miR-302d-5p, hsa-miR-302e, hsa-miR-302f, hsa-miR-30a-5p, hsa-miR-30b-5p, hsa-miR-30c-1-3p, hsa-miR-30c-2-3p, hsa-miR-30c-5p, hsa-miR-30d-5p, hsa-miR-30e-5p, hsa-miR-3120-3p, hsa-miR-3120-5p, hsa-miR-3121-5p, hsa-miR-3123, hsa-miR-3132, hsa-miR-3135a, hsa-miR-3135b, hsa-miR-3138, hsa-miR-3152-3p, hsa-miR-3155a, hsa-miR-3155b, hsa-miR-3157-5p, hsa-miR-3170,
hsa-miR-3173-5p, hsa-miR-3178, hsa-miR-3179, hsa-miR-3180-5p, hsa-miR-3183, hsa-miR-3188, hsa-miR-3192-5p, hsa-miR-3194-3p, hsa-miR-3198, hsa-miR-32-5p, hsa-miR-3202, hsa-miR-320a-3p, hsa-miR-324-3p, hsa-miR-324-5p, hsa-miR-328-3p, hsa-miR-329-3p, hsa-miR-335-5p, hsa-miR-342-3p, hsa-miR-345-3p, hsa-miR-346, hsa-miR-34a-5p, hsa-miR-3606-3p, hsa-miR-3606-5p, hsa-miR-3612, hsa-miR-3613-3p,
hsa-miR-3619-3p, hsa-miR-362-3p, hsa-miR-3620-3p, hsa-miR-363-5p, hsa-miR-3646, hsa-miR-3650, hsa-miR-3652, hsa-miR-3658, hsa-miR-3662, hsa-miR-3665, hsa-miR-3667-3p, hsa-miR-367-5p, hsa-miR-3672, hsa-miR-3675-3p, hsa-miR-3680-3p, hsa-miR-3681-3p, hsa-miR-3682-5p, hsa-miR-3685, hsa-miR-3688-3p, hsa-miR-369-3p, hsa-miR-3692-5p, hsa-miR-370-3p, hsa-miR-372-3p, hsa-miR-373-3p, hsa-miR-374a-5p,
hsa-miR-380-3p, hsa-miR-384, hsa-miR-3908, hsa-miR-3915, hsa-miR-3924, hsa-miR-3928-3p, hsa-miR-3934-3p, hsa-miR-3934-5p, hsa-miR-3936, hsa-miR-3941, hsa-miR-3942-5p, hsa-miR-3944-5p, hsa-miR-3972, hsa-miR-411-5p, hsa-miR-412-3p, hsa-miR-421, hsa-miR-423-3p, hsa-miR-424-3p, hsa-miR-424-5p, hsa-miR-4252, hsa-miR-4262, hsa-miR-4277, hsa-miR-4278, hsa-miR-4279, hsa-miR-4282,
hsa-miR-4287, hsa-miR-4292, hsa-miR-4294, hsa-miR-4309, hsa-miR-431-5p, hsa-miR-4311, hsa-miR-4319, hsa-miR-432-5p, hsa-miR-4423-5p, hsa-miR-4424, hsa-miR-4430, hsa-miR-4436b-5p, hsa-miR-4437, hsa-miR-4438, hsa-miR-4443, hsa-miR-4450, hsa-miR-4455, hsa-miR-4457, hsa-miR-4465, hsa-miR-4469, hsa-miR-448, hsa-miR-4483, hsa-miR-4484, hsa-miR-4495, hsa-miR-4496,
hsa-miR-449b-3p, hsa-miR-450a-1-3p, hsa-miR-450a-5p, hsa-miR-450b-5p, hsa-miR-4510, hsa-miR-451a, hsa-miR-452-5p, hsa-miR-4530, hsa-miR-4533, hsa-miR-4534, hsa-miR-454-3p, hsa-miR-455-3p, hsa-miR-455-5p, hsa-miR-4643, hsa-miR-4659a-3p, hsa-miR-4659b-3p, hsa-miR-4661-5p, hsa-miR-4662a-5p, hsa-miR-4666b, hsa-miR-4667-5p, hsa-miR-4671-5p, hsa-miR-4674, hsa-miR-4676-5p, hsa-miR-4683, hsa-miR-4684-5p,
hsa-miR-4685-3p, hsa-miR-4689, hsa-miR-4691-3p, hsa-miR-4691-5p, hsa-miR-4695-3p, hsa-miR-4697-3p, hsa-miR-4698, hsa-miR-4700-5p, hsa-miR-4703-5p, hsa-miR-4707-3p, hsa-miR-4708-5p, hsa-miR-4709-3p, hsa-miR-4711-3p, hsa-miR-4713-5p, hsa-miR-4714-3p, hsa-miR-4716-3p, hsa-miR-4719, hsa-miR-4722-3p, hsa-miR-4723-3p, hsa-miR-4723-5p, hsa-miR-4726-3p, hsa-miR-4731-3p, hsa-miR-4731-5p, hsa-miR-4732-3p, hsa-miR-4733-5p,
hsa-miR-4735-3p, hsa-miR-4738-5p, hsa-miR-4742-5p, hsa-miR-4747-5p, hsa-miR-4753-3p, hsa-miR-4755-3p, hsa-miR-4760-3p, hsa-miR-4766-5p, hsa-miR-4768-5p, hsa-miR-4770, hsa-miR-4772-3p, hsa-miR-4773, hsa-miR-4775, hsa-miR-4776-5p, hsa-miR-4782-3p, hsa-miR-4786-5p, hsa-miR-4789-5p, hsa-miR-4793-3p, hsa-miR-4795-3p, hsa-miR-4796-5p, hsa-miR-4800-5p, hsa-miR-4801, hsa-miR-484, hsa-miR-487b-3p, hsa-miR-488-3p,
hsa-miR-490-5p, hsa-miR-493-5p, hsa-miR-497-5p, hsa-miR-498-5p, hsa-miR-5001-3p, hsa-miR-5002-5p, hsa-miR-5006-5p, hsa-miR-500a-5p, hsa-miR-5011-5p, hsa-miR-504-3p, hsa-miR-507, hsa-miR-508-5p, hsa-miR-5089-5p, hsa-miR-5093, hsa-miR-510-3p, hsa-miR-511-3p, hsa-miR-512-3p, hsa-miR-513a-3p, hsa-miR-513b-5p, hsa-miR-513c-3p, hsa-miR-514a-5p, hsa-miR-514b-5p, hsa-miR-5186, hsa-miR-5187-3p, hsa-miR-5187-5p,
hsa-miR-5189-3p, hsa-miR-5196-3p, hsa-miR-5196-5p, hsa-miR-519d-3p, hsa-miR-520a-3p, hsa-miR-520a-5p, hsa-miR-520b-3p, hsa-miR-520c-3p, hsa-miR-520d-3p, hsa-miR-520e-3p, hsa-miR-520g-3p, hsa-miR-520h, hsa-miR-522-3p, hsa-miR-525-5p, hsa-miR-526b-3p, hsa-miR-532-3p, hsa-miR-539-5p, hsa-miR-544a, hsa-miR-545-3p, hsa-miR-545-5p, hsa-miR-548a-3p, hsa-miR-548a-5p, hsa-miR-548ab, hsa-miR-548ad-3p, hsa-miR-548ad-5p,
hsa-miR-548ae-5p, hsa-miR-548ak, hsa-miR-548am-5p, hsa-miR-548ap-5p, hsa-miR-548aq-5p, hsa-miR-548ar-3p, hsa-miR-548ar-5p, hsa-miR-548as-5p, hsa-miR-548au-5p, hsa-miR-548ay-5p, hsa-miR-548az-3p, hsa-miR-548b-5p, hsa-miR-548bb-5p, hsa-miR-548c-3p, hsa-miR-548c-5p, hsa-miR-548d-5p, hsa-miR-548e-3p, hsa-miR-548e-5p, hsa-miR-548f-3p, hsa-miR-548h-5p, hsa-miR-548i, hsa-miR-548j-5p, hsa-miR-548n, hsa-miR-548o-3p, hsa-miR-548o-5p,
hsa-miR-548u, hsa-miR-548v, hsa-miR-548w, hsa-miR-548y, hsa-miR-551b-5p, hsa-miR-552-5p, hsa-miR-556-3p, hsa-miR-557, hsa-miR-5571-5p, hsa-miR-5582-3p, hsa-miR-5584-5p, hsa-miR-5588-3p, hsa-miR-5589-5p, hsa-miR-559, hsa-miR-561-5p, hsa-miR-564, hsa-miR-567, hsa-miR-5681a, hsa-miR-5691, hsa-miR-5693, hsa-miR-5696, hsa-miR-5697, hsa-miR-5698, hsa-miR-570-3p, hsa-miR-574-5p,
hsa-miR-575, hsa-miR-579-3p, hsa-miR-580-3p, hsa-miR-582-3p, hsa-miR-583, hsa-miR-584-3p, hsa-miR-584-5p, hsa-miR-589-3p, hsa-miR-590-3p, hsa-miR-599, hsa-miR-603, hsa-miR-604, hsa-miR-6069, hsa-miR-6072, hsa-miR-6073, hsa-miR-6088, hsa-miR-615-3p, hsa-miR-619-5p, hsa-miR-620, hsa-miR-634, hsa-miR-646, hsa-miR-647, hsa-miR-6499-3p, hsa-miR-6499-5p, hsa-miR-650,
hsa-miR-6501-3p, hsa-miR-6501-5p, hsa-miR-6502-3p, hsa-miR-6504-3p, hsa-miR-6506-5p, hsa-miR-6507-5p, hsa-miR-6511b-5p, hsa-miR-6514-5p, hsa-miR-6515-5p, hsa-miR-657, hsa-miR-659-3p, hsa-miR-660-3p, hsa-miR-663a, hsa-miR-664a-3p, hsa-miR-664b-3p, hsa-miR-664b-5p, hsa-miR-670-3p, hsa-miR-670-5p, hsa-miR-671-5p, hsa-miR-6727-3p, hsa-miR-6729-3p, hsa-miR-6730-5p, hsa-miR-6731-5p, hsa-miR-6736-3p, hsa-miR-6740-3p,
hsa-miR-6742-3p, hsa-miR-6745, hsa-miR-6747-3p, hsa-miR-6747-5p, hsa-miR-6748-5p, hsa-miR-6749-3p, hsa-miR-6750-5p, hsa-miR-6752-3p, hsa-miR-6756-5p, hsa-miR-6757-3p, hsa-miR-6758-3p, hsa-miR-6759-5p, hsa-miR-6762-3p, hsa-miR-6764-5p, hsa-miR-6766-3p, hsa-miR-6766-5p, hsa-miR-6769b-3p, hsa-miR-6772-3p, hsa-miR-6775-3p, hsa-miR-6776-3p, hsa-miR-6778-3p, hsa-miR-6780a-3p, hsa-miR-6782-5p, hsa-miR-6783-3p, hsa-miR-6787-3p,
hsa-miR-6787-5p, hsa-miR-6788-5p, hsa-miR-6789-5p, hsa-miR-6791-3p, hsa-miR-6791-5p, hsa-miR-6792-3p, hsa-miR-6793-5p, hsa-miR-6794-5p, hsa-miR-6795-3p, hsa-miR-6799-3p, hsa-miR-6804-3p, hsa-miR-6805-3p, hsa-miR-6809-3p, hsa-miR-6809-5p, hsa-miR-6811-5p, hsa-miR-6812-3p, hsa-miR-6814-5p, hsa-miR-6815-3p, hsa-miR-6817-3p, hsa-miR-6819-3p, hsa-miR-6822-5p, hsa-miR-6824-5p, hsa-miR-6826-3p, hsa-miR-6828-5p, hsa-miR-6829-3p,
hsa-miR-6830-5p, hsa-miR-6832-5p, hsa-miR-6833-3p, hsa-miR-6836-3p, hsa-miR-6838-5p, hsa-miR-6839-3p, hsa-miR-6840-3p, hsa-miR-6842-3p, hsa-miR-6845-3p, hsa-miR-6852-5p, hsa-miR-6855-5p, hsa-miR-6857-5p, hsa-miR-6858-3p, hsa-miR-6858-5p, hsa-miR-6864-3p, hsa-miR-6867-3p, hsa-miR-6867-5p, hsa-miR-6870-5p, hsa-miR-6871-5p, hsa-miR-6873-3p, hsa-miR-6873-5p, hsa-miR-6875-3p, hsa-miR-6877-3p, hsa-miR-6878-5p, hsa-miR-6881-3p,
hsa-miR-6886-3p, hsa-miR-6887-3p, hsa-miR-6888-3p, hsa-miR-6890-3p, hsa-miR-6890-5p, hsa-miR-6891-3p, hsa-miR-7106-3p, hsa-miR-7107-5p, hsa-miR-7110-3p, hsa-miR-7111-3p, hsa-miR-7111-5p, hsa-miR-7113-3p, hsa-miR-7114-5p, hsa-miR-7151-3p, hsa-miR-7152-5p, hsa-miR-7154-5p, hsa-miR-7161-5p, hsa-miR-744-3p, hsa-miR-758-5p, hsa-miR-759, hsa-miR-764, hsa-miR-7703, hsa-miR-7849-3p, hsa-miR-7974, hsa-miR-7976,
hsa-miR-8055, hsa-miR-8060, hsa-miR-8063, hsa-miR-8065, hsa-miR-8076, hsa-miR-8080, hsa-miR-8081, hsa-miR-8082, hsa-miR-8085, hsa-miR-8087, hsa-miR-8089, hsa-miR-8485, hsa-miR-874-3p, hsa-miR-877-3p, hsa-miR-891a-3p, hsa-miR-892b, hsa-miR-9-5p, hsa-miR-92a-3p, hsa-miR-92b-3p, hsa-miR-93-5p, hsa-miR-938, hsa-miR-939-3p, hsa-miR-942-5p, hsa-miR-944, hsa-miR-98-5p,
hsa-miR-99a-5p

microRNA set: cognition (GO:0050890)
